ETS1 (ETS proto-oncogene 1, transcription factor)
Homo sapiens, ChEA3 tissue library, muscle

Content: genes co-expressed with the factor in samples of this tissue

Co-expressed genes (300):
TTC29, SPCS3, RP11-686D22.7, PLOD2, SLC25A24, KB-67B5.12, RP11-447L10.1, SERPINB7, RPL22L1, EXOSC3P1, RP11-321N4.5, EXOSC3, PNRC2P1, RP11-51L5.5, RP11-152F13.10, RCN1, CTD-2132N18.3, SPDYA, C8A, SMOX, DNAAF11, RSL24D1P1, CFAP206, AC019097.7, ARL5AP4,
AC067945.3, PTGR1, RP11-601I15.1, COX20P1, AC092646.2, RP11-181C21.4, GLB1L, HNRNPA1P10, SERPINB4, VDAC1P4, AL022067.1, RCN1P2, PNLIPRP3, SNX29P1, PGAM4, USP50, EPGN, UGDH, RP11-108A14.2, PGAM1P7, RP11-111F16.2, TXNL4A, SLC25A32, RP11-501C14.7, SNRPGP2,
HEPHL1, NPM1, PSMD14, NMT1, EIF3A, AC073621.2, EFCAB14P1, RP11-490H24.5, TCEA1P4, HTR7, RP11-364P2.2, ALX1, NAMPTP1, RP11-561B11.2, DPRXP5, HOXA1, MDFIC, DPM1, SUMO2P1, EMG1, HAO1, RP11-872D17.8, S100A13, TIFA, RAD9A,
CYP2F1, YAP1P1, RGPD8, CTD-2319I12.10, DCAF13P3, RP11-15J10.1, RP11-618P17.4, ARMC10, STK16, RGPD1, PLA2G4A, FMNL3, RCN1P1, FAIM, SMS, PELI1, DROSHA, TPM3P7, GTF2IRD1P1, PTPN12, TUBBP2, RP11-544O24.2, MFSD1, SRPK1, FTH1P2,
PABPC1P2, ATP5PBP6, COPZ1, PTGES3P3, RHEBP2, LDHAP7, POLR3DP1, SUMO2P6, CCT2, NECAP2, LETM1P2, PKMP5, AKR1C7P, RP11-603J24.7, HTATSF1P2, GFRA3, ATG12P2, APAF1, PLPP6, RLIG1, ARMC10P1, CXCL3, RP11-536L3.4, AP000275.65, NUDCD2,
IFT57, GFPT2, TM4SF1, RP5-1065J22.4, KDR, TVP23C-CDRT4, RNF135, GORAB, TLE3, SRSF5, CDH12P4, EIF4EP2, YWHABP2, VDAC1P13, RP5-998G20.1, CDC16, SNRPGP10, RP11-611O2.3, PTPN1, HNRNPCP3, TNPO1, PPP1R42, TMEM132D, REN, LSM12P1,
TLX1, KRT75, ZNF560, TMF1, POP1, SLC2A3P4, RP1-232L22__B.1, FMNL2, RP11-668G10.2, XXBAC-B476C20.11, HNRNPCP8, RP11-452D12.1, IKBKE, RP11-887P2.3, BPNT1, PLTP, HTR7P1, FBXW8, MED23, LRRC34, ZNF600, AC098614.2, HPCAL1, LTA4H, PSCA,
RP11-474G23.1, USP16, LDHAP4, PTPN22, LIN28A, DENR, RP13-225O21.5, EFHD2, CLIP2, MCMBP, CFAP45, SMIM15, RACK1, AC009302.2, DUXAP1, ARF4P3, SLC25A5P1, RPS10-NUDT3, DIRC1, AC125232.1, TAF1A, CRK, WHR1, DNAJC25, ZNF281,
DHX40, ELK3, CDK17, CHSY1, RP11-548K23.11, RP11-51L5.7, RPS3, BRWD3, SULT1C3, ANXA1, NFKB2, YES1, RFX8, TYW2, TNFRSF10A, PGAM1P12, AC009237.8, TIAM1, SLC22A4, SLC2A3P1, ZNF215, ATP1B3P1, TRIM6, RP11-386B13.1, AC138645.2,
KRAS, AC097721.1, PTMAP8, UBASH3B, FLI1, AC007041.2, C17orf67, DTYMK, NFKBIE, MRPS21P1, GNG2, FAM163B, TLR6, AP2B1, NUAK2, PMS2P9, ARSL, SLC25A13, PTBP3, AADACP1, PRELID3BP1, MANF, HSPA14, CDH12P1, CDH12P3,
RP11-974F13, PCLAF, KRT8P32, RAB1A, PPAT, FERD3L, SPDL1, RP11-302B13.5, KLF3, NR0B1, BAZ1A, GNB4, PMS2P6, SLC39A2, INTS4, LTB, ZNF343, UFSP1, BANF1P3, PABPC1, GNAI3, FEM1B, TRIM61, RAB8A, MKS1,
SDCBP, EIF3B, UBQLN1, SLC35F2, PAX2, AE000658.25, RP11-427E4.1, TSPAN5, PMS2P10, VDAC1P1, CENPCP1, WNT5A, GLULP3, SFPQP1, HPS3, RPL4P1, ARHGEF35, PUM3, NTRK2, FAM86DP, ZNF322P1, SLC17A5, SEC63P1, RP11-667F9.1, CH17-264B6.4
